MIS12/MIND type complex
Xenopus tropicalis, Gene Ontology annotations

A multiprotein kinetochore subcomplex that binds to centromeric chromatin and forms part of the outer kinetochore. It helps to recruit outer kinetochore subunits that will bind to microtubules. In humans, it consists of MIS12, DSN1, NSL1 and PMF1.

Identifier: GO:0000444
Synonyms: MIND complex
Parent terms: is a outer kinetochore
Aspect: cellular component
Evidence codes: IBA biological aspect of ancestor; IEA electronic annotation

Genes annotated directly (4):
- dsn1 (DSN1 homolog, MIS12 kinetochore complex component): part of, IEA; IBA
- mis12 (MIS12 kinetochore complex component): part of, IBA
- nsl1 (NSL1, MIS12 kinetochore complex component): part of, IBA
- pmf1 (polyamine-modulated factor 1): part of, IEA; IBA
